Organism: Drosophila melanogaster
Source: Gene Ontology annotations
Aspect: biological process
Evidence codes: IBA biological aspect of ancestor; IEA electronic annotation; IMP mutant phenotype

Genes annotated directly (3):
- CG33090 (uncharacterized protein): involved in, IEA
- Gba1a (Glucocerebrosidase 1a): involved in, IBA
- Gba1b (Glucocerebrosidase 1b): involved in, IMP PMID:35857503; IBA

GO term: glucosylceramide catabolic process
The chemical reactions and pathways resulting in the breakdown of glucosylceramides, any compound formed by the replacement of the glycosidic hydroxyl group of a cyclic form of glucose by a ceramide group.
Identifier: GO:0006680
Synonyms: glucosylceramide breakdown; glucosylceramide catabolism; glucosylceramide degradation
Parent terms: is a glucosylceramide metabolic process; is a glycosylceramide catabolic process
